Organism: Rattus norvegicus
Source: Gene Ontology annotations
Aspect: biological process
Evidence codes: IDA direct assay; IEA electronic annotation; IMP mutant phenotype; ISO sequence orthology; ISS sequence or structural similarity

Genes annotated directly (9):
- Cib1 (calcium and integrin binding 1): involved in, ISS; ISO
- Has2 (hyaluronan synthase 2): involved in, IMP PMID:12186949
- Cspg5 (chondroitin sulfate proteoglycan 5): involved in, IMP PMID:16901907
- Dbn1 (drebrin 1): involved in, IDA PMID:7478237
- Dab2 (DAB adaptor protein 2): involved in, IMP PMID:19000037; ISO
- Myoc (myocilin): involved in, ISS; ISO
- Enpp2 (ectonucleotide pyrophosphatase/phosphodiesterase 2): involved in, IDA PMID:22139091
- Dnm2 (dynamin 2): involved in, IMP PMID:14617821
- Cdc42 (cell division cycle 42): involved in, ISS; ISO

Genes annotated directly: acts upstream of or within, ISO (6):
- Triobp (TRIO and F-actin binding protein)
- Net1 (neuroepithelial cell transforming 1)
- Arpc2 (actin related protein 2/3 complex, subunit 2)
- Itgb3 (integrin subunit beta 3)
- Prex1 (phosphatidylinositol-3,4,5-trisphosphate-dependent Rac exchange factor 1)
- Braf (B-Raf proto-oncogene, serine/threonine kinase)

Genes annotated directly: involved in, ISO (14):
- Dock1 (dedicator of cyto-kinesis 1)
- Rac1 (Rac family small GTPase 1)
- Nedd9 (neural precursor cell expressed, developmentally down-regulated 9)
- Myadm (myeloid-associated differentiation marker)
- Unc13d (unc-13 homolog D)
- Pxn (paxillin)
- Apoa1 (apolipoprotein A1)
- Olfm4 (olfactomedin 4)
- Hpse (heparanase)
- S100a10 (S100 calcium binding protein A10)
- Ilk (integrin-linked kinase)
- Nrp1 (neuropilin 1)
- Gsk3b (glycogen synthase kinase 3 beta)
- Gsk3a (glycogen synthase kinase 3 alpha)

Genes annotated directly: involved in, IEA; ISO (11):
Rreb1 Crkl Carmil1 Flna Fermt2 Calr Dock5 Abl1 P4hb Cass4 Rac3

Genes annotated directly: involved in, ISS; IEA; ISO (4):
Tesk1 Mdk C1qbp Crk

GO term: positive regulation of substrate adhesion-dependent cell spreading
Any process that activates or increases the frequency, rate or extent of substrate adhesion-dependent cell spreading.
Identifier: GO:1900026
Synonyms: positive regulation of cell spreading during cell substrate adhesion; positive regulation of substrate adhesion dependent cell spreading; up regulation of cell spreading during cell substrate adhesion; up regulation of substrate adhesion dependent cell spreading
Parent terms: is a positive regulation of cell-substrate adhesion; is a regulation of substrate adhesion-dependent cell spreading
Regulates: positively regulates substrate adhesion-dependent cell spreading
